# galactosyltransferase activity

Organism: Gallus gallus
Source: Gene Ontology annotations
Aspect: molecular function
Evidence codes: IBA biological aspect of ancestor; IEA electronic annotation

Catalysis of the transfer of a galactosyl group to an acceptor molecule, typically another carbohydrate or a lipid.

Genes annotated directly (6):
- B4GALT1 (beta-1,4-galactosyltransferase 1): enables, IEA
- B4GALT3 (beta-1,4-galactosyltransferase 3): enables, IBA; IEA
- B4GALT4 (beta-1,4-galactosyltransferase 4): enables, IBA
- B4GALT6 (beta-1,4-galactosyltransferase 6): enables, IEA
- B4GALT7 (beta-1,4-galactosyltransferase 7): enables, IEA
- B4GALTL (beta-1,4-galactosyltransferase like): enables, IBA

Further genes annotated to more specific terms (13):
A4GALT, B3GALNT1, B3GALT1, B3GALT2, B3GALT5, B3GALT6, B4GALT2, B4GALT5, C1GALT1, COLGALT1, COLGALT2, UGT8, UGT8L

Identifier: GO:0008378
Parent terms: is a hexosyltransferase activity
Child terms with annotated genes: UDP-galactosyltransferase activity (18); beta-1,3-galactosyltransferase activity (5)
